DNA (6-4) photolyase activity
Arabidopsis thaliana, Gene Ontology annotations

Catalysis of the reaction: pyrimidine-pyrimidone (6-4) photoproduct (in DNA) = 2 pyrimidine residues (in DNA). Catalyzes the reactivation of ultraviolet-irradiated DNA.

Identifier: GO:0003914
Parent terms: is a DNA photolyase activity
Aspect: molecular function
Evidence codes: IDA direct assay; IEA electronic annotation; ISS sequence or structural similarity

Genes annotated directly (1):
- UVR3 (DNA photolyase family protein): enables, IDA PMID:9421527; IEA; ISS PMID:9421527
